# PMC9975669-cir-22-0454 Supplementary Table 1 suppst1.xlsx-Gene List For Fig 1D-Top 25 Up- Downregulated Genes In CTLs From HPV-positive Patients

Organism: Homo sapiens
Source: Enrichr library Rummagene signatures
Set type: gene sets mined from supplementary tables of open-access papers
Resource: https://rummagene.com/

Labelled up (59):
- CD69 (CD69 molecule)
- CMC1 (C-X9-C motif containing 1)
- CST7 (cystatin F)
- CXCL13 (C-X-C motif chemokine ligand 13)
- CXCR4 (C-X-C motif chemokine receptor 4)
- DUSP1 (dual specificity phosphatase 1)
- DUSP2 (dual specificity phosphatase 2)
- EPSTI1 (epithelial stromal interaction 1)
- FKBP5 (FKBP prolyl isomerase 5)
- GPR183 (G protein-coupled receptor 183)
- GZMK (granzyme K)
- GZMM (granzyme M)
- H1-4 (H1.4 linker histone, cluster member)
- HLA-DRB1 (major histocompatibility complex, class II, DR beta 1)
- HLA-DRB3 (major histocompatibility complex, class II, DR beta 3)
- HLA-DRB4 (major histocompatibility complex, class II, DR beta 4)
- HLA-DRB5 (major histocompatibility complex, class II, DR beta 5)
- ID2 (inhibitor of DNA binding 2)
- IFI44L (interferon induced protein 44 like)
- ISG15 (ISG15 ubiquitin like modifier)
- ITGB2 (integrin subunit beta 2)
- ITM2C (integral membrane protein 2C)
- JUNB (JunB proto-oncogene, AP-1 transcription factor subunit)
- KLRB1 (killer cell lectin like receptor B1)
- KLRG1 (killer cell lectin like receptor G1)
- KRT13 (keratin 13)
- KRT19 (keratin 19)
- LCN2 (lipocalin 2)
- LTB (lymphotoxin beta)
- MT-ND3 (mitochondrially encoded NADH dehydrogenase 3)
- MT-ND6 (mitochondrially encoded NADH dehydrogenase 6)
- MX1 (MX dynamin like GTPase 1)
- MX2 (MX dynamin like GTPase 2)
- NKG7 (natural killer cell granule protein 7)
- PPP1R14B (protein phosphatase 1 regulatory inhibitor subunit 14B)
- RBPJ (recombination signal binding protein for immunoglobulin kappa J region)
- RPS21 (ribosomal protein S21)
- RPS26 (ribosomal protein S26)
- RPS26P11 (ribosomal protein S26 pseudogene 11)
- RPS27 (ribosomal protein S27)
- RPS29 (ribosomal protein S29)
- S100A7 (S100 calcium binding protein A7)
- S100A7A (S100 calcium binding protein A7A)
- S100A7P3 (S100 calcium binding protein A7 pseudogene 3)
- S100A8 (S100 calcium binding protein A8)
- S100A9 (S100 calcium binding protein A9)
- SAMD3 (sterile alpha motif domain containing 3)
- SIRAL2 (SIR2 antiphage like 2)
- SPRR2A (small proline rich protein 2A)
- SPRR2B (small proline rich protein 2B)
- SPRR2D (small proline rich protein 2D)
- SPRR2E (small proline rich protein 2E)
- SPRR2F (small proline rich protein 2F)
- SPRR2G (small proline rich protein 2G)
- SPRR3 (small proline rich protein 3)
- SRGAP3 (SLIT-ROBO Rho GTPase activating protein 3)
- STAT1 (signal transducer and activator of transcription 1)
- TNFSF9 (TNF superfamily member 9)
- ZFP36 (ZFP36 zinc finger CCCH-type)

Study: PMC9975669
